Organism: Homo sapiens
Source: Harmonizome dataset COSMIC Cell Line Gene CNV Profiles
Set type: cell line
Association: gene-cell line associations by copy number variation of gene across cell lines
Measurement: copy number variation by microarray

High copy number (41):
- ARHGAP23 (Rho GTPase activating protein 23)
- MIR4727 (microRNA 4727)
- MIR4726 (microRNA 4726)
- LASP1NB (LASP1 neighbor)
- LASP1 (LIM and SH3 protein 1)
- MIR4734 (microRNA 4734)
- EPOP (elongin BC and polycomb repressive complex 2 associated protein)
- SPMAP1 (sperm microtubule associated protein 1)
- SNORA21 (small nucleolar RNA, H/ACA box 21)
- MLLT6 (MLLT6, PHD finger containing)
- SRCIN1 (SRC kinase signaling inhibitor 1)
- RPL23 (ribosomal protein L23)
- CISD3 (CDGSH iron sulfur domain 3)
- PCGF2 (polycomb group ring finger 2)
- CWC25 (CWC25 spliceosome associated protein)
- LRRC37A11P (leucine rich repeat containing 37 member A11, pseudogene)
- PIP4K2B (phosphatidylinositol-5-phosphate 4-kinase type 2 beta)
- FBXO47 (F-box protein 47)
- PSMB3 (proteasome 20S subunit beta 3)
- LOC100131347
- ARL5C (ARF like GTPase 5C)
- PLXDC1 (plexin domain containing 1)
- CACNB1 (calcium voltage-gated channel auxiliary subunit beta 1)
- RPL19 (ribosomal protein L19)
- STAC2 (SH3 and cysteine rich domain 2)
- MED1 (mediator complex subunit 1)
- FBXL20 (F-box and leucine rich repeat protein 20)
- GSDMB (gasdermin B)
- CDK12 (cyclin dependent kinase 12)
- ZPBP2 (zona pellucida binding protein 2)
- NEUROD2 (neuronal differentiation 2)
- PPP1R1B (protein phosphatase 1 regulatory inhibitor subunit 1B)
- STARD3 (StAR related lipid transfer domain containing 3)
- TCAP (titin-cap)
- PNMT (phenylethanolamine N-methyltransferase)
- ERBB2 (erb-b2 receptor tyrosine kinase 2)
- MIEN1 (migration and invasion enhancer 1)
- PGAP3 (post-GPI attachment to proteins phospholipase 3)
- MIR4728 (microRNA 4728)
- GRB7 (growth factor receptor bound protein 7)
- IKZF3 (IKAROS family zinc finger 3)

Low copy number (8):
- RNASE2 (ribonuclease A family member 2)
- RNASE2CP (ribonuclease A family member 2C, pseudogene)
- PAXIP1 (PAX interacting protein 1)
- PTPRG (protein tyrosine phosphatase receptor type G)
- UGT2B28 (UDP glucuronosyltransferase family 2 member B28)
- FAM86DP (family with sequence similarity 86 member D, pseudogene)
- SMAD4 (SMAD family member 4)
- LOC649352 (ubiquitin carboxyl-terminal hydrolase 17-like protein 2-like)

Gene list: NCI-N87
